# uveal melanoma

Organism: Homo sapiens
Source: Harmonizome dataset DISEASES Text-mining Gene-Disease Association Evidence Scores
Set type: disease
Association: gene-disease associations from automated text-mining of biomedical literature
Measurement: association by text-mining

A uveal cancer that has_material_basis_in uvea pigment cells. (Human Disease Ontology, DOID_6039)

Genes (32):
- ACOT7 (acyl-CoA thioesterase 7)
- TYR (tyrosinase)
- THBS2 (thrombospondin 2)
- CEACAM1 (CEA cell adhesion molecule 1)
- THRB (thyroid hormone receptor beta)
- PCNA (proliferating cell nuclear antigen)
- MMUT (methylmalonyl-CoA mutase)
- MITF (melanocyte inducing transcription factor)
- AGO2 (argonaute RISC catalytic component 2)
- CADM1 (cell adhesion molecule 1)
- SPARC (secreted protein acidic and cysteine rich)
- KIT (KIT proto-oncogene, receptor tyrosine kinase)
- CCND2 (cyclin D2)
- CD163 (CD163 molecule)
- TARDBP (TAR DNA binding protein)
- PIDD1 (p53-induced death domain protein 1)
- THBS1 (thrombospondin 1)
- PTER (phosphotriesterase related)
- MKI67 (marker of proliferation Ki-67)
- ZHX2 (zinc fingers and homeoboxes 2)
- DRD2 (dopamine receptor D2)
- MMP9 (matrix metallopeptidase 9)
- TOP1 (DNA topoisomerase I)
- THY1 (Thy-1 cell surface antigen)
- IFNA2 (interferon alpha 2)
- CP (ceruloplasmin)
- PLAU (plasminogen activator, urokinase)
- IFNB1 (interferon beta 1)
- EGFR (epidermal growth factor receptor)
- CSN1S1 (casein alpha s1)
- BIRC5 (baculoviral IAP repeat containing 5)
- CD68 (CD68 molecule)
